Organism: Homo sapiens
Source: miEAA, NPInter mature

microRNAs (7):
- hsa-miR-6088
- hsa-miR-18a-3p
- hsa-miR-143-3p
- hsa-miR-4770
- hsa-miR-103a-2-5p
- hsa-miR-18b-5p
- hsa-miR-4735-5p

microRNA set: NONHSAG015660
